Kidney-L3-Natural Killer T
Homo sapiens, Enrichr library Azimuth 2023

Set type: marker genes of a cell type
Resource: https://azimuth.hubmapconsortium.org/

Genes (9):
- SLFN12L (schlafen family member 12 like)
- RUNX3 (RUNX family transcription factor 3)
- IKZF3 (IKAROS family zinc finger 3)
- CD247 (CD247 molecule)
- STAT4 (signal transducer and activator of transcription 4)
- AOAH (acyloxyacyl hydrolase)
- SAMD3 (sterile alpha motif domain containing 3)
- MYBL1 (MYB proto-oncogene like 1)
- APBA2 (amyloid beta precursor protein binding family A member 2)
